# PTF1 complex

Organism: Homo sapiens
Source: HGNC gene groups

References: PMID:16354684.

Members (3):
- RBPJ (recombination signal binding protein for immunoglobulin kappa J region)
- RBPJL (recombination signal binding protein for immunoglobulin kappa J region like)
- PTF1A (pancreas associated transcription factor 1a)

Identifier: HGNC group 1608
